Set: Nephronophthisis
Species: Homo sapiens
Database: Enrichr library GeDiPNet 2023
Set type: genes associated with a disease
Resource: http://gedipnet.bicnirrh.res.in/

Genes (63):
- SLC6A19 (solute carrier family 6 member 19)
- PIAS1 (protein inhibitor of activated STAT 1)
- TTC21B-AS1 (TTC21B antisense RNA 1)
- SLC36A2 (solute carrier family 36 member 2)
- SLC26A1 (solute carrier family 26 member 1)
- MAPKBP1 (mitogen-activated protein kinase binding protein 1)
- ZNF423 (zinc finger protein 423)
- KAAG1 (kidney associated DCDC2 antisense RNA 1)
- SDCCAG8 (SHH signaling and ciliogenesis regulator SDCCAG8)
- HOGA1 (4-hydroxy-2-oxoglutarate aldolase 1)
- GRHPR (glyoxylate and hydroxypyruvate reductase)
- IFT80 (intraflagellar transport 80)
- NPHP4 (nephrocystin 4)
- ADCY10 (adenylate cyclase 10)
- NXPH2 (neurexophilin 2)
- OPLAH (5-oxoprolinase, ATP-hydrolysing)
- IFT140 (intraflagellar transport 140)
- DCDC2 (doublecortin domain containing 2)
- CEP83 (centrosomal protein 83)
- TMEM216 (transmembrane protein 216)
- NPHP3-AS1 (NPHP3 antisense RNA 1)
- IFT172 (intraflagellar transport 172)
- TMEM67 (transmembrane protein 67)
- ANKS6 (ankyrin repeat and sterile alpha motif domain containing 6)
- INVS (inversin)
- PKHD1 (PKHD1 ciliary IPT domain containing fibrocystin/polyductin)
- DYNC2LI1 (dynein cytoplasmic 2 light intermediate chain 1)
- DYNC2I2 (dynein 2 intermediate chain 2)
- GLIS2 (GLIS family zinc finger 2)
- NEK8 (NIMA related kinase 8)
- PRPF40B (pre-mRNA processing factor 40B)
- NPHP1 (nephrocystin 1)
- NPHP3-ACAD11 (NPHP3-ACAD11 readthrough (NMD candidate))
- INTU (inturned planar cell polarity protein)
- NPHP3 (nephrocystin 3)
- WDR19 (WD repeat domain 19)
- CD44 (CD44 molecule (IN blood group))
- INCENP (inner centromere protein)
- TTC21B (tetratricopeptide repeat domain 21B)
- RPGRIP1L (RPGRIP1 like)
- CEP164 (centrosomal protein 164)
- CEP120 (centrosomal protein 120)
- FAM186B (family with sequence similarity 186 member B)
- ADAMTS9 (ADAM metallopeptidase with thrombospondin type 1 motif 9)
- FAN1 (FANCD2 and FANCI associated nuclease 1)
- HAO1 (hydroxyacid oxidase 1)
- IFT54 (intraflagellar transport 54)
- RBM48 (RNA binding motif protein 48)
- AHSG (alpha 2-HS glycoprotein)
- DYNC2H1 (dynein cytoplasmic 2 heavy chain 1)
- DYNC2I1 (dynein 2 intermediate chain 1)
- XPNPEP3 (X-prolyl aminopeptidase 3)
- SLC6A20 (solute carrier family 6 member 20)
- IFT43 (intraflagellar transport 43)
- PAM16 (presequence translocase associated motor 16)
- ATXN10 (ataxin 10)
- IQCB1 (IQ motif containing B1)
- AGXT (alanine--glyoxylate aminotransferase)
- CC2D2A (coiled-coil and C2 domain containing 2A)
- AHI1 (Abelson helper integration site 1)
- SLC41A1 (solute carrier family 41 member 1)
- PAQR6 (progestin and adipoQ receptor family member 6)
- CEP290 (centrosomal protein 290)
